Organism: Homo sapiens
Source: KEA3, STRING library
Content: functional partners from STRING

Associated proteins (2540):
A1BG-AS1, AAK1, ABCA1, ABCB10, ABCC8, ABHD4, ABHD5, ABL2, ACAN, ACP5, ACP7, ADAP2, ADCY1, ADCY10, ADCY2, ADCY3, ADCY4, ADCY5, ADCY6, ADCY7, ADCY8, ADCY9, ADH1A, ADH1B, ADH1C,
ADH5, ADH7, ADRB1, ADRB2, AEBP2, AGL, AGT, AKAP1, AKAP10, AKAP13, AKAP14, AKAP5, AKAP7, AKAP8, AKAP9, AKT1, AKT1S1, AKT2, AKT3, AKTIP, ALDH7A1, ALOX5, ANAPC10, ANKRD45, APOA1,
APPL1, AQP10, AQP2, AQP3, AQP7, AQP9, AR, ARAF, ARF1, ARF3, ARF4, ARF5, ARF6, ARHGDIA, ARHGDIB, ARHGDIG, ARHGEF28, ARHGEF3, ARL1, ARL10, ARL11, ARL13B, ARL14, ARL15, ARL16,
ARL17A, ARL17B, ARL3, ARL4A, ARL4C, ARL4D, ARL5A, ARL5B, ARL5C, ARL6, ARL8A, ARL8B, ARL9, ARMC5, ARMCX2, ARTN, ASB15, ASCC1, ASCL4, ASMT, ASPM, ATF1, ATF2, ATF3, ATF4,
ATF6B, ATF7, ATG13, ATG4A, ATG4B, ATG4C, ATG4D, ATMIN, ATP1A1, ATP1A2, ATP1A3, ATP1A4, ATP1B1, ATP1B2, ATP1B3, ATP1B4, ATP2A2, ATP2A3, ATP2B1, ATP2B2, ATP2B3, ATP2B4, ATP5IF1, ATP6V1A, ATR,
AURKA, AURKB, AURKC, BAD, BATF, BATF2, BATF3, BAX, BCL11A, BCL11B, BCL2, BCL2L1, BCL6, BCL6B, BDNF, BIRC6, BLK, BLOC1S2, BMAL1, BMP2, BMP2K, BMP4, BOLA2, BOLA2B, BOLL,
BRAF, BRSK1, BRSK2, BSN, BUB1B-PAK6, C2CD2, C2orf80, CACNA1C, CACNA1D, CACNA1F, CACNA1G, CACNA1S, CACNA2D1, CACNA2D2, CACNA2D3, CACNA2D4, CACNB1, CACNB2, CACNB3, CACNB4, CACNG1, CACNG2, CACNG3, CACNG4, CACNG5,
CACNG6, CACNG7, CACNG8, CALM1, CALM2, CALM3, CALML3, CALML4, CALML5, CALML6, CALR, CAMK1, CAMK1D, CAMK1G, CAMK2A, CAMK2D, CAMK2G, CAMK4, CAMLG, CAP1, CAP2, CAPN1, CAPN11, CAPN2, CAPN3,
CAPN5, CAPN6, CAPN8, CAPN9, CAPS, CAPS2, CAPSL, CARM1, CASK, CCBE1, CCL11, CCL4, CCNB1, CCNB2, CCNC, CD2, CD247, CD99L2, CDC16, CDC20, CDC25C, CDC27, CDC37, CDC37L1, CDC42,
CDC42BPB, CDC7, CDK1, CDK10, CDK14, CDK15, CDK16, CDK17, CDK18, CDK2, CDK20, CDK3, CDK4, CDK5, CDK5R1, CDK6, CDK7, CDK9, CDKL1, CDKL2, CDKL4, CDKN2AIP, CDKN2C, CETP, CFL1,
CFL2, CFTR, CHEK1, CHEK2, CHKA, CHKB, CHP1, CHP2, CHRAC1, CHTF18, CIB1, CIB4, CIRBP, CLDN16, CLK1, CLK2, CLK3, CLK4, CLOCK, CNBD2, CNIH1, CNNM1, CNNM2, CNNM3, CNNM4,
CNOT3, COL1A1, CORO1A, CORO1B, CORO1C, CORO2A, CORO2B, CORO6, COXFA4, COXFA4L2, CPLANE2, CPLX2, CREB1, CREB3, CREB3L1, CREB3L2, CREB3L3, CREB3L4, CREB5, CREBBP, CREM, CRK, CSF2, CSF2RA, CSF2RB,
CSK, CSNK1A1, CSNK1A1L, CSNK1D, CSNK1E, CSNK1G1, CSNK1G2, CSNK1G3, CSNK2A1, CSNK2A2, CSNK2A3, CSNK2B, CSRP3, CTCF, CTCFL, CTNNB1, CTNNBIP1, CTR9, CUX1, CUX2, CXCL12, CYP4F2, DAPK1, DAPK2, DAPK3,
DAZL, DCAF7, DDI1, DDI2, DDX3X, DENND1C, DFFA, DGKE, DHCR7, DHH, DIRAS1, DIRAS2, DIRAS3, DKK1, DKK2, DKK3, DKK4, DLG4, DNAJA1, DNAJC25, DNAJC27, DNM1, DNM1L, DNM2, DNM3,
DPH6, DPY19L1, DPY19L2, DPY19L3, DPY19L4, DUSP2, DUX4, DUX4L1, DUX4L2, DUX4L3, DUX4L4, DUX4L5, DUX4L6, DUX4L7, DUX4L8, DVL2, DYRK1A, DYRK1B, DYRK2, DYRK3, DYRK4, E4F1, EBI3, EDN1, EFHB,
EGR1, EGR2, EGR3, EGR4, EIF2S2, EIF3C, EIF3CL, EIF4B, EIF4EBP2, EIF4H, EIF5, ENDOG, ENSA, ENTPD5, ENTREP1, EP300, EPS15, EPS15L1, ERAS, ERO1A, ERO1B, ESM1, ESPL1, ESR1, ESR2,
ETFDH, ETNK1, ETNK2, EYS, EZR, F2, FAF1, FAIM2, FAM185A, FBP1, FBP2, FBXL13, FBXL3, FBXW11, FEZF1, FEZF2, FGD2, FIZ1, FMN1, FOS, FOSB, FOSL1, FOSL2, FOXA1, FOXA2,
FOXA3, FOXB1, FOXB2, FOXC1, FOXC2, FOXD1, FOXD2, FOXD3, FOXD4, FOXD4L1, FOXD4L3, FOXD4L4, FOXD4L5, FOXD4L6, FOXE1, FOXE3, FOXF1, FOXF2, FOXG1, FOXH1, FOXI1, FOXI2, FOXI3, FOXJ1, FOXJ2,
FOXJ3, FOXK1, FOXK2, FOXL1, FOXL2, FOXM1, FOXN1, FOXN2, FOXN3, FOXN4, FOXO1, FOXO3, FOXO4, FOXO6, FOXP1, FOXP2, FOXP3, FOXP4, FOXQ1, FOXR1, FOXR2, FOXS1, FRAS1, FRAT1, FRK,
FRMPD2, FSCB, FURIN, FXN, FXYD1, FXYD2, FYN, FZD7, FZR1, GABARAP, GABARAPL1, GABARAPL2, GABRB3, GAK, GAS7, GCAT, GCK, GDNF, GEM, GFI1, GFI1B, GFRA1, GFRA2, GFRA3, GFRA4,
GLI1, GLI2, GLI3, GLI4, GLIS1, GLIS2, GLIS3, GNA11, GNA12, GNA13, GNA14, GNA15, GNAI1, GNAI2, GNAI3, GNAL, GNAO1, GNAQ, GNAS, GNAT1, GNAT2, GNAT3, GNAZ, GNB1, GNB2,
GNB3, GNB4, GNB5, GNG10, GNG11, GNG12, GNG13, GNG2, GNG3, GNG4, GNG5, GNG7, GNG8, GNGT1, GNGT2, GNPTG, GPN2, GPR161, GPRASP1, GPRASP2, GRIA1, GRIA2, GRIA3, GRIA4, GRID2IP,
GRIN1, GRIN2A, GRIN2B, GRIN2C, GRIN2D, GRIN3A, GRIN3B, GRINA, GRK2, GRK4, GRK5, GRK6, GRM3, GRM8, GSK3A, GSK3B, GSPT1, GSPT2, GSR, GTF2F1, GTF3A, GUCA1C, GUCY1A1, GUCY1A2, GUCY1B1,
GUCY2C, GUCY2D, GUCY2F, GYS1, GYS2, GZF1, H1-1, H2BC1, H2BC10, H2BC11, H2BC12, H2BC12L, H2BC13, H2BC14, H2BC15, H2BC17, H2BC18, H2BC21, H2BC26, H2BC3, H2BC4, H2BC5, H2BC6, H2BC7, H2BC8,
H2BC9, H2BW1, H2BW2, HCK, HIC1, HIC2, HIF1A, HIPK1, HIPK2, HIPK3, HIPK4, HIVEP1, HIVEP2, HIVEP3, HK1, HK2, HK3, HKDC1, HMGN1, HNRNPA0, HNRNPA1, HNRNPA1L2, HNRNPA2B1, HNRNPA3, HNRNPAB,
HNRNPC, HNRNPCL1, HNRNPCL2, HNRNPD, HNRNPDL, HRAS, HSF1, HSF2, HSF4, HSFX1, HSFX2, HSPA12A, HSPA12B, HSPA13, HSPA14, HSPA1A, HSPA1B, HSPA1L, HSPA2, HSPA4, HSPA4L, HSPA5, HSPA6, HSPA8, HSPA9,
HSPH1, HTATIP2, HUNK, HYOU1, IFT122, IFT140, IFT25, IFT81, IGF1, IGF1R, IHH, IKBKB, IKZF1, IKZF2, IKZF3, IKZF4, IKZF5, IL3, IL3RA, ILKAP, INPPL1, INSR, IP6K1, IP6K2, IP6K3,
IPMK, IQCB1, IQGAP1, IRAK4, ISYNA1, ITGA1, ITGA2, ITGB1, ITPKB, ITPR1, ITPR2, ITPR3, ITSN1, ITSN2, JAK2, JDP2, JUN, KBTBD7, KCNB1, KCNC2, KCNE1, KCNG2, KCNJ11, KCNJ3, KCNJ5,
KCNJ6, KCNJ9, KCNK2, KCNMA1, KCNMB1, KCNMB3, KCNMB4, KCNQ1, KCNS3, KCNU1, KDM3A, KDM3B, KDM4A, KDM4B, KDM4C, KDM4D, KDM4E, KDM5C, KDM6A, KDM6B, KDR, KDSR, KIAA1586, KIF17, KIF25,
KIF5A, KIF5C, KLF1, KLF10, KLF11, KLF12, KLF13, KLF14, KLF15, KLF16, KLF17, KLF2, KLF3, KLF4, KLF5, KLF6, KLF7, KLF8, KLF9, KLHL24, KLHL29, KRABD1, KRABD4, KRABD5, KRAS,
KSR1, KSR2, LASP1, LBR, LCK, LCMT1, LCMT2, LEF1, LIN7A, LIPE, LMF1, LONRF2, LPIN1, LPIN2, LPIN3, LRRK1, LRRK2, LYN, MAF1, MAMLD1, MAP1LC3A, MAP1LC3B, MAP1LC3B2, MAP1LC3C, MAP2,
MAP2K1, MAP2K2, MAP2K3, MAP2K4, MAP2K5, MAP2K6, MAP3K14, MAP3K5, MAP3K8, MAP4, MAPK1, MAPK10, MAPK11, MAPK12, MAPK13, MAPK14, MAPK15, MAPK3, MAPK4, MAPK6, MAPK7, MAPK8, MAPK9, MAPKAPK5, MAPT,
MAST1, MAZ, MBP, MBTPS1, MECOM, MED1, MED13, MED13L, MED22, MEGF10, MEGF11, MEGF6, MELK, MET, MFN1, MFN2, MICALL1, MIR1199, MIXL1, MKNK2, MLC1, MLF1, MLKL, MLXIPL, MLYCD,
MMUT, MOS, MPDZ, MRAS, MRGBP, MRPL39, MRPS15, MST1R, MT-ND1, MT-ND2, MT-ND3, MT-ND4, MT-ND4L, MT-ND5, MT-ND6, MTF1, MTMR7, MTOR, MUC7, MX1, MX2, MYBPC3, MYH10, MYLK, MYLK2,
MYLK3, MYLK4, MYNN, MYO19, MYO1A, MYO1B, MYO1C, MYO1D, MYO1G, MYO1H, MYO3A, MYO3B, MYO5A, MYO5B, MYO5C, MZF1, NACA2, NACC1, NACC2, NBEAL2, NCAPD2, NCCRP1, NCK1, NCK2, NCOA3,
NCOA7, NDUFA1, NDUFA10, NDUFA11, NDUFA12, NDUFA13, NDUFA2, NDUFA3, NDUFA5, NDUFA6, NDUFA7, NDUFA8, NDUFA9, NDUFAB1, NDUFB1, NDUFB10, NDUFB11, NDUFB2, NDUFB3, NDUFB4, NDUFB5, NDUFB6, NDUFB7, NDUFB8, NDUFB9,
NDUFC1, NDUFC2, NDUFS1, NDUFS2, NDUFS3, NDUFS4, NDUFS5, NDUFS6, NDUFS7, NDUFS8, NDUFV1, NDUFV2, NDUFV3, NEB, NEBL, NEK2, NEK3, NEK6, NEK7, NET1, NF1, NFATC1, NFIA, NFIB, NFKB1,
NFKBIA, NFKBIB, NFKBIE, NFYC, NHERF1, NHLRC2, NIM1K, NIPA1, NIPA2, NIPAL1, NIPAL2, NIPAL3, NIPAL4, NKRF, NOS1, NPR1, NPR2, NPR3, NPY4R, NR0B2, NR3C1, NR4A1, NR5A1, NRAP, NRAS,
NRIP2, NRIP3, NRTN, NUAK1, NUAK2, NUDT3, OGT, OPA1, OR10A2, OR10A3, OR10A4, OR10A5, OR10A6, OR10A7, OR10AD1, OR10AG1, OR10C1, OR10G2, OR10G3, OR10G4, OR10G7, OR10G8, OR10G9, OR10H1, OR10H2,
OR10H3, OR10H4, OR10H5, OR10J1, OR10J3, OR10J5, OR10K1, OR10K2, OR10P1, OR10Q1, OR10R2, OR10S1, OR10T2, OR10V1, OR10W1, OR10X1, OR10Z1, OR11A1, OR11G2, OR11H1, OR11H12, OR11H4, OR11H6, OR11L1, OR12D2,
OR12D3, OR13A1, OR13C2, OR13C3, OR13C4, OR13C5, OR13C8, OR13C9, OR13D1, OR13F1, OR13G1, OR13H1, OR13J1, OR14A16, OR14C36, OR14I1, OR14J1, OR1A1, OR1A2, OR1B1, OR1C1, OR1D2, OR1D5, OR1E1, OR1E2,
OR1F1, OR1G1, OR1I1, OR1J1, OR1J2, OR1J4, OR1K1, OR1L1, OR1L3, OR1L4, OR1L6, OR1L8, OR1M1, OR1N1, OR1N2, OR1Q1, OR1S1, OR1S2, OR2A1, OR2A12, OR2A14, OR2A2, OR2A25, OR2A4, OR2A5,
OR2AE1, OR2AG1, OR2AG2, OR2AK2, OR2AP1, OR2AT4, OR2B11, OR2B2, OR2B3, OR2B6, OR2C1, OR2C3, OR2D2, OR2D3, OR2F1, OR2F2, OR2G2, OR2G3, OR2G6, OR2H1, OR2H2, OR2J2, OR2J3, OR2K2, OR2L13,
OR2L2, OR2L3, OR2L5, OR2L8, OR2M2, OR2M3, OR2M4, OR2M5, OR2M7, OR2S2, OR2T1, OR2T10, OR2T11, OR2T12, OR2T2, OR2T27, OR2T29, OR2T3, OR2T33, OR2T34, OR2T4, OR2T5, OR2T6, OR2T8, OR2V1,
OR2V2, OR2W1, OR2W3, OR2Y1, OR2Z1, OR3A1, OR3A2, OR3A3, OR4A15, OR4A16, OR4A47, OR4A5, OR4B1, OR4C11, OR4C12, OR4C13, OR4C15, OR4C16, OR4C3, OR4C46, OR4C6, OR4D1, OR4D10, OR4D11, OR4D2,
OR4D5, OR4D6, OR4D9, OR4E2, OR4F15, OR4F17, OR4F21, OR4F29, OR4F4, OR4F5, OR4F6, OR4K1, OR4K13, OR4K14, OR4K15, OR4K17, OR4K2, OR4K5, OR4L1, OR4M1, OR4N2, OR4N5, OR4P4, OR4Q3, OR4S1,
OR4S2, OR4X1, OR4X2, OR51A2, OR51A4, OR51A7, OR51B2, OR51B4, OR51B5, OR51B6, OR51D1, OR51E1, OR51E2, OR51F1, OR51F2, OR51G1, OR51G2, OR51I1, OR51I2, OR51L1, OR51M1, OR51Q1, OR51S1, OR51T1, OR51V1,
OR52A1, OR52A5, OR52B2, OR52B4, OR52B6, OR52D1, OR52E2, OR52E4, OR52E6, OR52E8, OR52H1, OR52I1, OR52I2, OR52J3, OR52K1, OR52K2, OR52L1, OR52M1, OR52N1, OR52N2, OR52N4, OR52N5, OR52R1, OR52W1, OR56A1,
OR56A3, OR56A4, OR56A5, OR56B1, OR56B4, OR5A1, OR5A2, OR5AC2, OR5AK2, OR5AN1, OR5AP2, OR5AR1, OR5AS1, OR5AU1, OR5B12, OR5B17, OR5B2, OR5B21, OR5B3, OR5C1, OR5D13, OR5D14, OR5D16, OR5D18, OR5F1,
OR5H1, OR5H14, OR5H15, OR5H2, OR5H6, OR5I1, OR5J2, OR5K1, OR5K2, OR5K3, OR5K4, OR5L1, OR5L2, OR5M1, OR5M10, OR5M11, OR5M3, OR5M8, OR5M9, OR5P2, OR5P3, OR5T1, OR5T2, OR5T3, OR5V1,
OR5W2, OR6A2, OR6B1, OR6B2, OR6B3, OR6C1, OR6C2, OR6C3, OR6C4, OR6C6, OR6C65, OR6C68, OR6C70, OR6C74, OR6C75, OR6C76, OR6F1, OR6K2, OR6K3, OR6K6, OR6M1, OR6N1, OR6N2, OR6P1, OR6Q1,
OR6S1, OR6T1, OR6V1, OR6X1, OR6Y1, OR7A10, OR7A17, OR7A5, OR7C1, OR7C2, OR7D2, OR7D4, OR7E24, OR7G1, OR7G2, OR7G3, OR8A1, OR8B12, OR8B2, OR8B3, OR8B4, OR8B8, OR8D1, OR8D2, OR8D4,
OR8G1, OR8G5, OR8H1, OR8H2, OR8H3, OR8I2, OR8J1, OR8J3, OR8K1, OR8K3, OR8K5, OR8S1, OR8U1, OR8U3, OR9A2, OR9A4, OR9G1, OR9G4, OR9I1, OR9K2, OR9Q1, OR9Q2, ORAI1, OSBP, OSBP2,
OSBPL3, OSBPL6, OSBPL7, OSR1, OSR2, OXR1, OXSR1, P4HB, PABPC1, PABPC1L, PABPC3, PABPC4, PAH, PAK1, PAK1IP1, PAK2, PAK3, PAK4, PAK5, PASK, PATJ, PATZ1, PAX3, PAX4, PAX6,
PAX7, PAX8, PBK, PBX1, PC, PCDH15, PCLO, PCSK1, PCSK2, PCSK4, PCSK5, PCSK6, PCSK7, PCSK9, PDE10A, PDE11A, PDE1A, PDE1B, PDE1C, PDE2A, PDE3A, PDE3B, PDE4A, PDE4B, PDE4C,
PDE4D, PDE4DIP, PDE5A, PDE6A, PDE6B, PDE6C, PDE7A, PDE7B, PDE8A, PDE8B, PDE9A, PDIA2, PDIA3, PDIA4, PDIK1L, PDK4, PDPK1, PDX1, PEAR1, PEBP1, PEG3, PFDN4, PFDN6, PFKFB1, PFKFB2,
PFKFB3, PFKFB4, PGBD1, PGBD2, PGR, PHKA1, PHKA2, PHKB, PHKG1, PHKG2, PHLPP1, PHLPP2, PI4KA, PI4KB, PIK3C2A, PIK3C2B, PIK3C2G, PIK3C3, PIK3CA, PIK3CB, PIK3CD, PIK3CG, PIK3R1, PIKFYVE, PIM1,
PIM2, PIM3, PIP5K1A, PIP5K1B, PIP5K1C, PITPNA, PITPNB, PITPNC1, PITPNM1, PITPNM2, PITPNM3, PKIA, PKLR, PKM, PKMYT1, PKN1, PLA2G4A, PLA2G4B, PLAG1, PLAGL1, PLAGL2, PLCB1, PLCB2, PLCB3, PLCB4,
PLCD4, PLCH1, PLIN1, PLK5, PLN, PLS1, PNCK, PNPLA1, PNPLA2, PNPLA3, PNPLA4, PNPLA5, PNPLA6, PNPLA7, POGZ, POLE4, POLR1C, POLR2C, POLR2D, POLR2G, POLR2J, POLR2J3, POLR3H, PP2D1, PPARA,
PPM1A, PPM1B, PPM1D, PPM1E, PPM1F, PPM1K, PPM1L, PPM1N, PPP1CA, PPP1CB, PPP1CC, PPP1R1A, PPP1R1B, PPP1R8, PPP2R1A, PPP2R1B, PPP2R5D, PPP3CA, PPP3CB, PPP3CC, PPP3R1, PPP3R2, PPP4R1, PPP4R4, PPP5C,
PPP5D1P, PPP6C, PPTC7, PRDM10, PRDM13, PRDM14, PRDM15, PRDM16, PRDM4, PRDM5, PRDM6, PRDM8, PRDM9, PRKAA1, PRKAA2, PRKACA, PRKACB, PRKAG1, PRKAG2, PRKAG3, PRKAR1A, PRKAR1B, PRKAR2A, PRKAR2B, PRKCA,
PRKCE, PRKCI, PRKDC, PRKG1, PRKG2, PRP4K, PRPF4, PRSS21, PSEN1, PSKH1, PSKH2, PSMC1, PSPN, PTGER4, PTK2, PTK6, PTPN1, PTPN11, PTPN12, PTPN13, PTPN14, PTPN18, PTPN2, PTPN20, PTPN21,
PTPN22, PTPN23, PTPN3, PTPN4, PTPN5, PTPN6, PTPN7, PTPN9, PTPRA, PTPRB, PTPRC, PTPRD, PTPRE, PTPRF, PTPRG, PTPRH, PTPRJ, PTPRK, PTPRM, PTPRN, PTPRN2, PTPRO, PTPRQ, PTPRR, PTPRS,
PTPRT, PTPRU, PTPRZ1, PXN, QSOX1, QTRT2, RAB11A, RAB11B, RAB12, RAB14, RAB17, RAB20, RAB22A, RAB24, RAB25, RAB2A, RAB2B, RAB31, RAB39A, RAB39B, RAB42, RAB4A, RAB4B, RAB5A, RAB5B,
RAB5C, RABGAP1, RABGEF1, RABL2A, RABL2B, RAC1, RAC2, RAC3, RACK1, RADIL, RAF1, RALA, RALB, RALGPS1, RALGPS2, RALY, RALYL, RAP1A, RAP1B, RAP1GAP2, RAP2A, RAP2B, RAP2C, RAPGEF1, RAPGEF3,
RAPGEF4, RASD1, RASD2, RASGEF1B, RASGRF1, RASGRF2, RASGRP1, RASGRP2, RASGRP3, RASGRP4, RASIP1, RASL10A, RASL10B, RASL11A, RASL11B, RASL12, RBAK, RBM12, RBM12B, RBM3, RBM34, RELA, RELCH, REM1, REM2,
REPIN1, RERG, RERGL, RESP18, REST, RET, RHBDF1, RHBDF2, RHBDL3, RHEB, RHEBL1, RHOA, RHOB, RHOBTB1, RHOBTB2, RHOBTB3, RHOC, RHOD, RHOF, RHOG, RHOH, RHOJ, RHOQ, RHOT1, RHOT2,
RHOU, RHOV, RIMS1, RIMS2, RIMS3, RIMS4, RIPK3, RIPK4, RIT1, RIT2, RLF, RLN3, RNASEL, RND1, RND2, RND3, RNF216, RNF222, ROBO2, RPGR, RPS27A, RPS3, RPS6KB1, RPS6KB2, RPS8,
RRAD, RRAS, RRAS2, RREB1, RSBN1, RSBN1L, RSPO1, RSPO2, RSPO3, RSPO4, RYR2, SASS6, SBK1, SCAND1, SCAND3, SCARF1, SCARF2, SCGB2B2, SCN1A, SCN1B, SCN4B, SCN5A, SCN7A, SDCBP, SEC22C,
SEMA5A, SEMA5B, SFN, SGK1, SGK2, SGK3, SGPL1, SH3PXD2A, SH3PXD2B, SHH, SIK2, SLC12A2, SLC24A4, SLC25A26, SLC26A10P, SLC6A1, SLC6A11, SLC6A12, SLC6A13, SLC6A14, SLC6A15, SLC6A16, SLC6A17, SLC6A18, SLC6A19,
SLC6A2, SLC6A20, SLC6A3, SLC6A4, SLC6A5, SLC6A6, SLC6A7, SLC6A8, SLC6A9, SLC71A2, SLC71A3P, SLC8A1, SLC9A1, SLC9C2, SLF1, SLFN14, SLIRP, SLITRK6, SMG1, SMO, SMPD1, SMPDL3A, SMPDL3B, SOS1, SOS2,
SOX1, SOX15, SOX30, SOX8, SOX9, SP1, SP2, SP3, SP4, SP5, SP6, SP7, SP8, SP9, SPTBN1, SPTBN2, SRC, SRP72, SRSF10, SRSF12, STAB1, STAB2, STAR, STIM1, STIP1,
STK11, STK16, STK17A, STK17B, STK24, STK25, STK26, STK3, STK32A, STK32B, STK32C, STK33, STK36, STK38, STK38L, STK39, STK4, STK40, STMN1, STRN3, STX11, STX19, STX1A, STX1B, STX2,
STX3, STX4, SUFU, SUGT1, SUPT3H, SUPT5H, SYNRG, SYT12, SYT4, TAB1, TAB3, TANC1, TANC2, TAS1R1, TAS1R2, TAS1R3, TATDN3, TBC1D15, TBL1X, TBL1XR1, TCF7, TCF7L1, TCF7L2, TCP11, TCP11L1,
TCP11L2, TCP11X2, TEAD1, TEAD2, TEAD3, TEAD4, TECR, TEN1-CDK3, TESC, TH, THAP1, TLDC2, TLN1, TM7SF2, TMBIM1, TMBIM4, TMEM245, TMEM97, TMOD2, TMOD3, TNFAIP6, TNNI3, TNP1, TNP2, TOMM40,
TOMM40L, TOMM70, TPCN2, TPH1, TPH2, TPK1, TPP2, TRA2A, TRA2B, TRAF6, TRAPPC8, TREH, TRIB1, TRIB2, TRIB3, TRIM23, TRNAU1AP, TRPV1, TRPV2, TRPV3, TRPV4, TRPV5, TRPV6, TRRAP, TSSK1B,
TSSK2, TSSK3, TSSK4, TSSK6, TTBK1, TTBK2, TTC12, TTC21B, TTC28, TTC31, TTC9C, TTF1, TTF2, TTLL11, TTLL6, TTLL7, TUBA1A, TULP3, TXNDC11, UBASH3A, UBASH3B, UBB, UBE2H, UBE2K, UHMK1,
ULK1, ULK2, ULK3, ULK4, UNC13C, UNK, UPK2, VAPB, VASP, VEZF1, VRK1, VRK2, VRK3, WASF1, WASF2, WASF3, WDR19, WDR35, WDR38, WDR45, WIZ, WNT1, WNT10A, WT1, WWC1,
XRN2, YES1, YWHAB, YWHAE, YWHAG, YWHAH, YWHAQ, YWHAZ, YY1, YY2, ZBTB1, ZBTB10, ZBTB11, ZBTB12, ZBTB14, ZBTB16, ZBTB17, ZBTB18, ZBTB2, ZBTB20, ZBTB21, ZBTB22, ZBTB24, ZBTB25, ZBTB26,
ZBTB3, ZBTB32, ZBTB33, ZBTB34, ZBTB35, ZBTB37, ZBTB38, ZBTB39, ZBTB4, ZBTB40, ZBTB41, ZBTB42, ZBTB43, ZBTB44, ZBTB45, ZBTB46, ZBTB47, ZBTB48, ZBTB49, ZBTB5, ZBTB6, ZBTB7A, ZBTB7B, ZBTB7C, ZBTB8A,
ZBTB8B, ZBTB9, ZCCHC10, ZCRB1, ZDHHC15, ZDHHC2, ZDHHC20, ZFAT, ZFP1, ZFP14, ZFP2, ZFP28, ZFP3, ZFP30, ZFP37, ZFP42, ZFP57, ZFP62, ZFP64, ZFP69, ZFP69B, ZFP82, ZFP90, ZFP91, ZFP92,
ZFPM1, ZFPM2, ZFX, ZIC1, ZIC2, ZIC3, ZIC4, ZIC5, ZIK1, ZIM2, ZIM3, ZKSCAN1, ZKSCAN2, ZKSCAN3, ZKSCAN4, ZKSCAN5, ZKSCAN7, ZKSCAN8, ZNF10, ZNF100, ZNF101, ZNF106, ZNF107, ZNF112, ZNF114,
ZNF117, ZNF12, ZNF121, ZNF124, ZNF132, ZNF133, ZNF134, ZNF135, ZNF136, ZNF138, ZNF14, ZNF140, ZNF141, ZNF142, ZNF143, ZNF146, ZNF148, ZNF154, ZNF155, ZNF157, ZNF16, ZNF160, ZNF165, ZNF169, ZNF17,
ZNF174, ZNF175, ZNF177, ZNF18, ZNF180, ZNF181, ZNF182, ZNF184, ZNF189, ZNF19, ZNF195, ZNF197, ZNF2, ZNF20, ZNF200, ZNF202, ZNF205, ZNF208, ZNF211, ZNF212, ZNF213, ZNF214, ZNF215, ZNF217, ZNF219,
ZNF22, ZNF221, ZNF222, ZNF223, ZNF224, ZNF225, ZNF226, ZNF227, ZNF229, ZNF23, ZNF230, ZNF232, ZNF233, ZNF234, ZNF235, ZNF236, ZNF239, ZNF24, ZNF248, ZNF25, ZNF250, ZNF251, ZNF253, ZNF254, ZNF256,
ZNF257, ZNF26, ZNF260, ZNF263, ZNF264, ZNF266, ZNF267, ZNF268, ZNF273, ZNF274, ZNF275, ZNF276, ZNF28, ZNF280A, ZNF280B, ZNF280C, ZNF280D, ZNF281, ZNF282, ZNF283, ZNF284, ZNF285, ZNF286B, ZNF287, ZNF292,
ZNF296, ZNF3, ZNF30, ZNF300, ZNF302, ZNF304, ZNF311, ZNF316, ZNF317, ZNF319, ZNF32, ZNF320, ZNF321P, ZNF322, ZNF324, ZNF324B, ZNF329, ZNF331, ZNF333, ZNF334, ZNF335, ZNF337, ZNF33A, ZNF33B, ZNF34,
ZNF341, ZNF343, ZNF345, ZNF347, ZNF35, ZNF350, ZNF354A, ZNF354B, ZNF354C, ZNF358, ZNF362, ZNF366, ZNF367, ZNF37A, ZNF382, ZNF383, ZNF384, ZNF391, ZNF394, ZNF396, ZNF397, ZNF398, ZNF404, ZNF407, ZNF408,
ZNF41, ZNF410, ZNF414, ZNF415, ZNF416, ZNF417, ZNF418, ZNF419, ZNF420, ZNF423, ZNF425, ZNF426, ZNF429, ZNF43, ZNF430, ZNF431, ZNF432, ZNF433, ZNF436, ZNF438, ZNF439, ZNF44, ZNF440, ZNF441, ZNF442,
ZNF443, ZNF444, ZNF445, ZNF446, ZNF449, ZNF45, ZNF451, ZNF454, ZNF460, ZNF461, ZNF462, ZNF467, ZNF468, ZNF469, ZNF470, ZNF471, ZNF473, ZNF479, ZNF48, ZNF480, ZNF483, ZNF484, ZNF485, ZNF486, ZNF487,
ZNF488, ZNF490, ZNF491, ZNF492, ZNF493, ZNF496, ZNF497, ZNF500, ZNF501, ZNF502, ZNF506, ZNF507, ZNF510, ZNF512, ZNF512B, ZNF513, ZNF514, ZNF516, ZNF517, ZNF518A, ZNF518B, ZNF519, ZNF521, ZNF524, ZNF525,
ZNF526, ZNF527, ZNF528, ZNF529, ZNF530, ZNF532, ZNF534, ZNF536, ZNF540, ZNF541, ZNF543, ZNF544, ZNF546, ZNF547, ZNF548, ZNF549, ZNF550, ZNF551, ZNF552, ZNF554, ZNF555, ZNF556, ZNF557, ZNF558, ZNF559,
ZNF560, ZNF561, ZNF562, ZNF563, ZNF564, ZNF565, ZNF566, ZNF567, ZNF568, ZNF569, ZNF57, ZNF570, ZNF571, ZNF572, ZNF573, ZNF574, ZNF575, ZNF576, ZNF577, ZNF578, ZNF579, ZNF580, ZNF581, ZNF582, ZNF583,
ZNF584, ZNF585A, ZNF585B, ZNF586, ZNF587, ZNF587B, ZNF589, ZNF592, ZNF594, ZNF595, ZNF596, ZNF597, ZNF599, ZNF600, ZNF605, ZNF606, ZNF607, ZNF610, ZNF611, ZNF613, ZNF614, ZNF615, ZNF616, ZNF618, ZNF619,
ZNF620, ZNF621, ZNF623, ZNF624, ZNF625, ZNF626, ZNF627, ZNF628, ZNF629, ZNF630, ZNF639, ZNF641, ZNF644, ZNF646, ZNF648, ZNF649, ZNF652, ZNF653, ZNF654, ZNF655, ZNF658, ZNF66, ZNF660, ZNF662, ZNF664,
ZNF665, ZNF667, ZNF668, ZNF669, ZNF670, ZNF671, ZNF672, ZNF674, ZNF675, ZNF676, ZNF677, ZNF678, ZNF679, ZNF680, ZNF681, ZNF682, ZNF684, ZNF687, ZNF688, ZNF689, ZNF69, ZNF691, ZNF692, ZNF695, ZNF696,
ZNF697, ZNF699, ZNF7, ZNF70, ZNF700, ZNF701, ZNF705A, ZNF705B, ZNF705D, ZNF705G, ZNF707, ZNF708, ZNF71, ZNF710, ZNF711, ZNF713, ZNF714, ZNF716, ZNF717, ZNF718, ZNF721, ZNF724, ZNF726, ZNF727, ZNF728,
ZNF729, ZNF730, ZNF732, ZNF735, ZNF736, ZNF737, ZNF738, ZNF74, ZNF740, ZNF746, ZNF747, ZNF749, ZNF75A, ZNF75D, ZNF76, ZNF761, ZNF764, ZNF765, ZNF766, ZNF768, ZNF77, ZNF770, ZNF771, ZNF772, ZNF773,
ZNF774, ZNF775, ZNF776, ZNF777, ZNF778, ZNF780A, ZNF780B, ZNF781, ZNF782, ZNF783, ZNF784, ZNF785, ZNF786, ZNF787, ZNF788P, ZNF789, ZNF79, ZNF790, ZNF791, ZNF792, ZNF793, ZNF799, ZNF8, ZNF80, ZNF800,
ZNF805, ZNF808, ZNF81, ZNF812P, ZNF813, ZNF814, ZNF816, ZNF821, ZNF823, ZNF827, ZNF829, ZNF83, ZNF831, ZNF835, ZNF836, ZNF837, ZNF84, ZNF841, ZNF843, ZNF844, ZNF845, ZNF846, ZNF85, ZNF850, ZNF852,
ZNF853, ZNF860, ZNF862, ZNF865, ZNF875, ZNF878, ZNF879, ZNF880, ZNF891, ZNF90, ZNF91, ZNF92, ZNF93, ZNF98, ZNF99, ZSCAN1, ZSCAN10, ZSCAN12, ZSCAN16, ZSCAN18, ZSCAN2, ZSCAN20, ZSCAN21, ZSCAN22, ZSCAN23,
ZSCAN25, ZSCAN26, ZSCAN29, ZSCAN30, ZSCAN31, ZSCAN32, ZSCAN4, ZSCAN5A, ZSCAN5B, ZSCAN5C, ZSCAN5DP, ZSCAN9, ZXDA, ZXDB, ZXDC

Kinase: PRKACG (protein kinase cAMP-activated catalytic subunit gamma)
